Relations of Homo sapiens TBX15 in curated interaction databases, through Pathway Commons

TBX15 interacts with ATXN1 (IntAct/BioGRID) [PMID 25416956]; DLG1 (IntAct) [PMID 24550280]; DOK6 (IntAct/BioGRID) [PMID 32296183]; DTX2 (IntAct/BioGRID) [PMID 32296183]; HOXA1 (IntAct/BioGRID) [PMID 32296183]; MYOZ3 (IntAct/BioGRID) [PMID 32296183]; NTAQ1 (IntAct/BioGRID) [PMID 32296183]; POLE2 (IntAct/BioGRID) [PMID 25416956]; RHOBTB3 (IntAct/BioGRID) [PMID 32296183]; TBX6 (IntAct/BioGRID) [PMID 32296183]; TEKT5 (IntAct/BioGRID) [PMID 32296183]; TLE3 (BioGRID) [PMID 37689310]; VENTX (IntAct/BioGRID) [PMID 25416956, 31515488]; VGLL3 (IntAct/BioGRID) [PMID 32296183].